Phenotype: Involuntary movements
Species: Homo sapiens
Database: Human Phenotype Ontology gene annotations
Description: Involuntary contractions of muscle leading to involuntary movements of extremities, neck, trunk, or face.
Identifier: HP:0004305
Synonyms: Involuntary muscle contractions
Parent terms: is a Abnormal central motor function; is a Abnormality of movement
Child terms with annotated genes: Myoclonus (394); Tremor (702); Chorea (275); Clonus (152); Athetosis (186); Fasciculations (131); Paroxysmal dyskinesia (22); Self-mutilation of tongue and lips due to involuntary movements (1); Akathisia (30); Chvostek sign (1); Alien limb phenomenon (4); Hemiballismus (4)
Further genes annotated only to more specific terms: 1003

Genes with this phenotype in their diseases (143):
- AARS1 (alanyl-tRNA synthetase 1): Non-specific early-onset epileptic encephalopathy (ORPHA:442835, occasional)
- ACTL6B (actin like 6B): Non-specific early-onset epileptic encephalopathy (ORPHA:442835, occasional)
- ADCY5 (adenylate cyclase 5): dyskinesia with orofacial involvement, autosomal dominant (OMIM:606703, 1/2)
- AIFM1 (apoptosis inducing factor mitochondria associated 1): Severe X-linked mitochondrial encephalomyopathy (ORPHA:238329, frequent); severe X-linked mitochondrial encephalomyopathy (OMIM:300816, 1/2)
- AP3B2 (adaptor related protein complex 3 subunit beta 2): Non-specific early-onset epileptic encephalopathy (ORPHA:442835, occasional)
- ATN1 (atrophin 1): Dentatorubral pallidoluysian atrophy (ORPHA:101, frequent)
- ATP1A2 (ATPase Na+/K+ transporting subunit alpha 2): Familial or sporadic hemiplegic migraine (ORPHA:569, frequent); Non-specific early-onset epileptic encephalopathy (ORPHA:442835, occasional)
- ATP1A3 (ATPase Na+/K+ transporting subunit alpha 3): Non-specific early-onset epileptic encephalopathy (ORPHA:442835, occasional)
- ATP6V1A (ATPase H+ transporting V1 subunit A): Non-specific early-onset epileptic encephalopathy (ORPHA:442835, occasional)
- BAZ1B (bromodomain adjacent to zinc finger domain 1B): Williams syndrome (ORPHA:904, very frequent)
- BUD23 (BUD23 rRNA methyltransferase and ribosome maturation factor): Williams syndrome (ORPHA:904, very frequent)
- CABP4 (calcium binding protein 4): Sleep-related hypermotor epilepsy (ORPHA:98784, frequent)
- CACNA1A (calcium voltage-gated channel subunit alpha1 A): Familial or sporadic hemiplegic migraine (ORPHA:569, frequent); Non-specific early-onset epileptic encephalopathy (ORPHA:442835, occasional)
- CACNA1B (calcium voltage-gated channel subunit alpha1 B): Non-specific early-onset epileptic encephalopathy (ORPHA:442835, occasional)
- CACNA2D1 (calcium voltage-gated channel auxiliary subunit alpha2delta 1): Non-specific early-onset epileptic encephalopathy (ORPHA:442835, occasional)
- CAMK2A (calcium/calmodulin dependent protein kinase II alpha): intellectual developmental disorder, autosomal dominant 53 (OMIM:617798, 2/14)
- CARS2 (cysteinyl-tRNA synthetase 2, mitochondrial): Combined oxidative phosphorylation defect type 27 (ORPHA:477774, occasional)
- CDK19 (cyclin dependent kinase 19): Non-specific early-onset epileptic encephalopathy (ORPHA:442835, occasional)
- CDKL5 (cyclin dependent kinase like 5): Atypical Rett syndrome (ORPHA:3095, very frequent)
- CELF2 (CUGBP Elav-like family member 2): Non-specific early-onset epileptic encephalopathy (ORPHA:442835, occasional)
- CEP85L (centrosomal protein 85L): Posterior-predominant lissencephaly-broad flat pons and medulla-midline crossing defects syndrome (ORPHA:572013, frequent)
- CHMP1A (charged multivesicular body protein 1A): pontocerebellar hypoplasia type 8 (OMIM:614961, 1/6)
- CHRNA2 (cholinergic receptor nicotinic alpha 2 subunit): Sleep-related hypermotor epilepsy (ORPHA:98784, frequent)
- CHRNA4 (cholinergic receptor nicotinic alpha 4 subunit): Sleep-related hypermotor epilepsy (ORPHA:98784, frequent)
- CHRNB2 (cholinergic receptor nicotinic beta 2 subunit): Sleep-related hypermotor epilepsy (ORPHA:98784, frequent)
- CLIP2 (CAP-Gly domain containing linker protein 2): Williams syndrome (ORPHA:904, very frequent)
- CLTC (clathrin heavy chain): Non-specific early-onset epileptic encephalopathy (ORPHA:442835, occasional)
- CMPK2 (cytidine/uridine monophosphate kinase 2): Bilateral striopallidodentate calcinosis (ORPHA:1980, occasional)
- CNKSR2 (connector enhancer of kinase suppressor of Ras 2): Non-specific early-onset epileptic encephalopathy (ORPHA:442835, occasional)
- CP (ceruloplasmin): Aceruloplasminemia (ORPHA:48818, frequent)
- CRH (corticotropin releasing hormone): Sleep-related hypermotor epilepsy (ORPHA:98784, frequent)
- CYFIP2 (cytoplasmic FMR1 interacting protein 2): Non-specific early-onset epileptic encephalopathy (ORPHA:442835, occasional)
- DALRD3 (DALR anticodon binding domain containing 3): Non-specific early-onset epileptic encephalopathy (ORPHA:442835, occasional)
- DEAF1 (DEAF1 transcription factor): intellectual disability-epilepsy-extrapyramidal syndrome (OMIM:617171, 3/3); Intellectual disability-epilepsy-extrapyramidal syndrome (ORPHA:468620, occasional)
- DEPDC5 (DEP domain containing 5, GATOR1 subcomplex subunit): Sleep-related hypermotor epilepsy (ORPHA:98784, frequent); Non-specific early-onset epileptic encephalopathy (ORPHA:442835, occasional)
- DHDDS (dehydrodolichyl diphosphate synthase subunit): Non-specific early-onset epileptic encephalopathy (ORPHA:442835, occasional)
- DHX30 (DExH-box helicase 30): neurodevelopmental disorder with severe motor impairment and absent language (OMIM:617804)
- DNAJC30 (DnaJ heat shock protein family (Hsp40) member C30): Williams syndrome (ORPHA:904, very frequent)
- DNAJC6 (DnaJ heat shock protein family (Hsp40) member C6): Atypical juvenile parkinsonism (ORPHA:391411, frequent)
- DNM1 (dynamin 1): developmental and epileptic encephalopathy, 31B (OMIM:620352, 1/2); Non-specific early-onset epileptic encephalopathy (ORPHA:442835, occasional)
- EEF1A2 (eukaryotic translation elongation factor 1 alpha 2): Non-specific early-onset epileptic encephalopathy (ORPHA:442835, occasional)
- EIF4H (eukaryotic translation initiation factor 4H): Williams syndrome (ORPHA:904, very frequent)
- ELN (elastin): Williams syndrome (ORPHA:904, very frequent)
- FBXO28 (F-box protein 28): Non-specific early-onset epileptic encephalopathy (ORPHA:442835, occasional)
- FGF12 (fibroblast growth factor 12): Non-specific early-onset epileptic encephalopathy (ORPHA:442835, occasional)
- FKBP6 (FKBP prolyl isomerase family member 6 (inactive)): Williams syndrome (ORPHA:904, very frequent)
- FOXG1 (forkhead box G1): Non-specific early-onset epileptic encephalopathy (ORPHA:442835, occasional)
- FTL (ferritin light chain): Neuroferritinopathy (ORPHA:157846, frequent)
- FZR1 (fizzy and cell division cycle 20 related 1): Non-specific early-onset epileptic encephalopathy (ORPHA:442835, occasional)
- GABBR2 (gamma-aminobutyric acid type B receptor subunit 2): Atypical Rett syndrome (ORPHA:3095, very frequent); Non-specific early-onset epileptic encephalopathy (ORPHA:442835, occasional)
- GABRA2 (gamma-aminobutyric acid type A receptor subunit alpha2): Non-specific early-onset epileptic encephalopathy (ORPHA:442835, occasional)
- GABRA5 (gamma-aminobutyric acid type A receptor subunit alpha5): Non-specific early-onset epileptic encephalopathy (ORPHA:442835, occasional)
- GABRB2 (gamma-aminobutyric acid type A receptor subunit beta2): Non-specific early-onset epileptic encephalopathy (ORPHA:442835, occasional)
- GABRG2 (gamma-aminobutyric acid type A receptor subunit gamma2): Non-specific early-onset epileptic encephalopathy (ORPHA:442835, occasional)
- GFM2 (GTP dependent ribosome recycling factor mitochondrial GFM2): combined oxidative phosphorylation deficiency 39 (OMIM:618397); Combined oxidative phosphorylation defect type 39 (ORPHA:565624, occasional)
- GNAO1 (G protein subunit alpha o1): neurodevelopmental disorder with involuntary movements (OMIM:617493)
- GNAS (GNAS complex locus): Pseudohypoparathyroidism type 1A (ORPHA:79443, occasional)
- GPR88 (G protein-coupled receptor 88): chorea, childhood-onset, with psychomotor retardation (OMIM:616939)
- GRIK2 (glutamate ionotropic receptor kainate type subunit 2): intellectual developmental disorder, autosomal recessive 6 (OMIM:611092, 1/2)
- GRIN1 (glutamate ionotropic receptor NMDA type subunit 1): neurodevelopmental disorder with or without hyperkinetic movements and seizures, autosomal recessive (OMIM:617820, 1/2)
- GRIN2D (glutamate ionotropic receptor NMDA type subunit 2D): Non-specific early-onset epileptic encephalopathy (ORPHA:442835, occasional)
- GTF2I (general transcription factor IIi): Williams syndrome (ORPHA:904, very frequent)
- GTF2IRD1 (GTF2I repeat domain containing 1): Williams syndrome (ORPHA:904, very frequent)
- GTF2IRD2 (GTF2I repeat domain containing 2): Williams syndrome (ORPHA:904, very frequent)
- HCN1 (hyperpolarization activated cyclic nucleotide gated potassium channel 1): Non-specific early-onset epileptic encephalopathy (ORPHA:442835, occasional)
- HPCA (hippocalcin): Primary dystonia, DYT2 type (ORPHA:99657, frequent)
- HTT (huntingtin): Huntington disease (ORPHA:399, frequent)
- IARS2 (isoleucyl-tRNA synthetase 2, mitochondrial): Leigh syndrome (ORPHA:506, frequent)
- JAM2 (junctional adhesion molecule 2): Bilateral striopallidodentate calcinosis (ORPHA:1980, occasional)
- JPH3 (junctophilin 3): Huntington disease-like 2 (ORPHA:98934, occasional)
- KCNA1 (potassium voltage-gated channel subfamily A member 1): Paroxysmal kinesigenic dyskinesia (ORPHA:98809, very frequent)
- KCNA2 (potassium voltage-gated channel subfamily A member 2): Non-specific early-onset epileptic encephalopathy (ORPHA:442835, occasional)
- KCNB1 (potassium voltage-gated channel subfamily B member 1): Non-specific early-onset epileptic encephalopathy (ORPHA:442835, occasional)
- KCNC2 (potassium voltage-gated channel subfamily C member 2): Non-specific early-onset epileptic encephalopathy (ORPHA:442835, occasional)
- KCNH5 (potassium voltage-gated channel subfamily H member 5): Non-specific early-onset epileptic encephalopathy (ORPHA:442835, occasional)
- KCNJ10 (potassium inwardly rectifying channel subfamily J member 10): Paroxysmal kinesigenic dyskinesia (ORPHA:98809, very frequent)
- KCNQ2 (potassium voltage-gated channel subfamily Q member 2): Self-limited infantile epilepsy (ORPHA:306, frequent)
- KCNQ3 (potassium voltage-gated channel subfamily Q member 3): Self-limited infantile epilepsy (ORPHA:306, frequent)
- KCNT1 (potassium sodium-activated channel subfamily T member 1): Sleep-related hypermotor epilepsy (ORPHA:98784, frequent)
- LIG3 (DNA ligase 3): mitochondrial DNA depletion syndrome 20 (mngie type) (OMIM:619780, 2/7)
- LIMK1 (LIM domain kinase 1): Williams syndrome (ORPHA:904, very frequent)
- MACF1 (microtubule actin crosslinking factor 1): Posterior-predominant lissencephaly-broad flat pons and medulla-midline crossing defects syndrome (ORPHA:572013, frequent); lissencephaly 9 with complex brainstem malformation (OMIM:618325, very rare)
- MAPT (microtubule associated protein tau): Progressive supranuclear palsy-corticobasal syndrome (ORPHA:240103, frequent)
- MDGA2 (MAM domain containing glycosylphosphatidylinositol anchor 2): developmental and epileptic encephalopathy 122 (OMIM:621608, 1/1); Non-specific early-onset epileptic encephalopathy (ORPHA:442835, occasional)
- MECP2 (methyl-CpG binding protein 2): Atypical Rett syndrome (ORPHA:3095, very frequent); MECP2-related severe neonatal encephalopathy (ORPHA:209370, frequent)
- MECR (mitochondrial trans-2-enoyl-CoA reductase): dystonia, childhood-onset, with optic atrophy and basal ganglia abnormalities (OMIM:617282)
- METTL27 (methyltransferase like 27): Williams syndrome (ORPHA:904, very frequent)
- MICU1 (mitochondrial calcium uptake 1): Proximal myopathy with extrapyramidal signs (ORPHA:401768, frequent)
- MYORG (myogenesis regulating glycosidase): Bilateral striopallidodentate calcinosis (ORPHA:1980, occasional)
- NAA60 (N-alpha-acetyltransferase 60, NatF catalytic subunit): Bilateral striopallidodentate calcinosis (ORPHA:1980, occasional)
- NCF1 (neutrophil cytosolic factor 1): Williams syndrome (ORPHA:904, very frequent)
- NECAP1 (NECAP endocytosis associated 1): Non-specific early-onset epileptic encephalopathy (ORPHA:442835, occasional)
- NGLY1 (N-glycanase 1): congenital disorder of deglycosylation 1 (OMIM:615273, 6/7)
- NKX2-1 (NK2 homeobox 1): Brain-lung-thyroid syndrome (ORPHA:209905, occasional)
- NTNG1 (netrin G1): Atypical Rett syndrome (ORPHA:3095, very frequent)
- NTRK2 (neurotrophic receptor tyrosine kinase 2): Non-specific early-onset epileptic encephalopathy (ORPHA:442835, occasional)
- NUS1 (NUS1 dehydrodolichyl diphosphate synthase subunit): Non-specific early-onset epileptic encephalopathy (ORPHA:442835, occasional)
- PACS2 (phosphofurin acidic cluster sorting protein 2): Non-specific early-onset epileptic encephalopathy (ORPHA:442835, occasional)
- PARS2 (prolyl-tRNA synthetase 2, mitochondrial): Non-specific early-onset epileptic encephalopathy (ORPHA:442835, occasional)
- PDGFB (platelet derived growth factor subunit B): Bilateral striopallidodentate calcinosis (ORPHA:1980, occasional)
- PDGFRB (platelet derived growth factor receptor beta): Bilateral striopallidodentate calcinosis (ORPHA:1980, occasional)
- PGAP3 (post-GPI attachment to proteins phospholipase 3): hyperphosphatasia with impaired intellectual development syndrome 4 (OMIM:615716, 3/5)
- PNKD (PNKD metallo-beta-lactamase domain containing): Paroxysmal non-kinesigenic dyskinesia (ORPHA:98810, frequent)
- PODXL (podocalyxin like): Atypical juvenile parkinsonism (ORPHA:391411, frequent)
- PPP3CA (protein phosphatase 3 catalytic subunit alpha): Non-specific early-onset epileptic encephalopathy (ORPHA:442835, occasional)
- PRKRA (protein activator of interferon induced protein kinase EIF2AK2): dystonia 16 (OMIM:612067)
- PRNP (prion protein (Kanno blood group)): Huntington disease-like 1 (ORPHA:157941, frequent)
- PRRT2 (proline rich transmembrane protein 2): Paroxysmal kinesigenic dyskinesia (ORPHA:98809, very frequent); Self-limited infantile epilepsy (ORPHA:306, frequent); Familial or sporadic hemiplegic migraine (ORPHA:569, frequent); 2 more
- RFC2 (replication factor C subunit 2): Williams syndrome (ORPHA:904, very frequent)
- RRP12 (ribosomal RNA processing 12 homolog): Bilateral striopallidodentate calcinosis (ORPHA:1980, occasional)
- SCN1A (sodium voltage-gated channel alpha subunit 1): Familial or sporadic hemiplegic migraine (ORPHA:569, frequent); Non-specific early-onset epileptic encephalopathy (ORPHA:442835, occasional)
- SCN2A (sodium voltage-gated channel alpha subunit 2): Self-limited infantile epilepsy (ORPHA:306, frequent)
- SCN3A (sodium voltage-gated channel alpha subunit 3): Non-specific early-onset epileptic encephalopathy (ORPHA:442835, occasional)
- SCN8A (sodium voltage-gated channel alpha subunit 8): Self-limited infantile epilepsy (ORPHA:306, frequent); Non-specific early-onset epileptic encephalopathy (ORPHA:442835, occasional)
- SLC13A5 (solute carrier family 13 member 5): Non-specific early-onset epileptic encephalopathy (ORPHA:442835, occasional); developmental and epileptic encephalopathy, 25 (OMIM:615905)
- SLC1A2 (solute carrier family 1 member 2): Non-specific early-onset epileptic encephalopathy (ORPHA:442835, occasional)
- SLC20A2 (solute carrier family 20 member 2): Bilateral striopallidodentate calcinosis (ORPHA:1980, occasional)
- SLC2A1 (solute carrier family 2 member 1): Paroxysmal exertion-induced dyskinesia (ORPHA:98811, frequent)
- SLC2A3 (solute carrier family 2 member 3): Huntington disease (ORPHA:399, frequent)
- SLC38A3 (solute carrier family 38 member 3): Non-specific early-onset epileptic encephalopathy (ORPHA:442835, occasional)
- SMC1A (structural maintenance of chromosomes 1A): Atypical Rett syndrome (ORPHA:3095, very frequent)
- SMS (spermine synthase): X-linked intellectual disability, Snyder type (ORPHA:3063, occasional)
- STX1A (syntaxin 1A): Williams syndrome (ORPHA:904, very frequent)
- SYNGAP1 (synaptic Ras GTPase activating protein 1): Non-specific early-onset epileptic encephalopathy (ORPHA:442835, occasional)
- SYNJ1 (synaptojanin 1): Atypical juvenile parkinsonism (ORPHA:391411, frequent); early-onset Parkinson disease 20 (OMIM:615530, 2/2); Non-specific early-onset epileptic encephalopathy (ORPHA:442835, occasional)
- SYT1 (synaptotagmin 1): infantile hypotonia-oculomotor anomalies-hyperkinetic movements-developmental delay syndrome (OMIM:618218)
- SZT2 (SZT2 subunit of KICSTOR complex): Non-specific early-onset epileptic encephalopathy (ORPHA:442835, occasional)
- TANGO2 (transport and golgi organization 2 homolog): Recurrent metabolic encephalomyopathic crises-rhabdomyolysis-cardiac arrhythmia-intellectual disability syndrome (ORPHA:480864, frequent)
- TBL2 (transducin beta like 2): Williams syndrome (ORPHA:904, very frequent)
- TBP (TATA-box binding protein): Spinocerebellar ataxia type 17 (ORPHA:98759, frequent)
- TMEM151A (transmembrane protein 151A): episodic kinesigenic dyskinesia 3 (OMIM:620245, 3/4)
- TMEM270 (transmembrane protein 270): Williams syndrome (ORPHA:904, very frequent)
- TOE1 (target of EGR1, exonuclease): Pontocerebellar hypoplasia type 7 (ORPHA:284339, occasional)
- TRAK1 (trafficking kinesin protein 1): Non-specific early-onset epileptic encephalopathy (ORPHA:442835, occasional)
- TUBB4A (tubulin beta 4A class IVa): Primary dystonia, DYT4 type (ORPHA:98805, occasional)
- TWNK (twinkle mtDNA helicase): mitochondrial DNA depletion syndrome 7 (hepatocerebral type) (OMIM:271245, 2/2)
- UBA5 (ubiquitin like modifier activating enzyme 5): Non-specific early-onset epileptic encephalopathy (ORPHA:442835, occasional)
- UFSP2 (UFM1 specific peptidase 2): Non-specific early-onset epileptic encephalopathy (ORPHA:442835, occasional)
- VPS13A (vacuolar protein sorting 13 homolog A): Choreoacanthocytosis (ORPHA:2388, very frequent)
- VPS37D (VPS37D subunit of ESCRT-I): Williams syndrome (ORPHA:904, very frequent)
- XPR1 (xenotropic and polytropic retrovirus receptor 1): basal ganglia calcification, idiopathic, 6 (OMIM:616413); Bilateral striopallidodentate calcinosis (ORPHA:1980, occasional)
- YWHAG (tyrosine 3-monooxygenase/tryptophan 5-monooxygenase activation protein gamma): Non-specific early-onset epileptic encephalopathy (ORPHA:442835, occasional)
- ZFX (zinc finger protein X-linked): intellectual developmental disorder, X-linked, syndromic 37 (OMIM:301118, 1/18)
